GO term: uridine biosynthetic process
Species: Macaca mulatta
Database: Gene Ontology annotations
Description: The chemical reactions and pathways resulting in the formation of uridine, uracil riboside, a ribonucleoside very widely distributed but occurring almost entirely as phosphoric esters in ribonucleotides and ribonucleic acids.
Identifier: GO:0046109
Synonyms: uridine anabolism; uridine biosynthesis; uridine formation; uridine synthesis
Parent terms: is a uridine metabolic process; is a pyrimidine ribonucleoside biosynthetic process
Aspect: biological process
Evidence codes: IBA biological aspect of ancestor

Genes annotated directly (1):
- CDA (cytidine deaminase): involved in, IBA
